GO term: chylomicron remodeling
Species: Bos taurus
Database: Gene Ontology annotations
Description: The acquisition, loss or modification of a protein or lipid within a chylomicron, including the hydrolysis of triglyceride by lipoprotein lipase and the subsequent loss of free fatty acid.
Identifier: GO:0034371
Synonyms: chylomicron remodelling
Parent terms: is a triglyceride-rich lipoprotein particle remodeling
Aspect: biological process
Evidence codes: IEA electronic annotation; ISS sequence or structural similarity

Genes annotated directly (3):
- APOH (apolipoprotein H): involved in, IEA
- APOA4 (apolipoprotein A4): involved in, IEA
- LPL (lipoprotein lipase): involved in, ISS
